Organism: Homo sapiens
Source: DGIdb

Targets (6):
- CHRM2 (cholinergic receptor muscarinic 2): inhibitor; GuideToPharmacology
- CHRM4 (cholinergic receptor muscarinic 4): inhibitor; GuideToPharmacology
- CHRM3 (cholinergic receptor muscarinic 3): inhibitor; GuideToPharmacology
- HCAR2 (hydroxycarboxylic acid receptor 2): TEND, TdgClinicalTrial
- CHRM5 (cholinergic receptor muscarinic 5): TTD
- HCAR3 (hydroxycarboxylic acid receptor 3): TEND, TdgClinicalTrial

Compound: MEPENZOLATE
